Organism: Homo sapiens
Source: Enrichr library Virus-Host PPI P-HIPSTer 2020
Set type: human proteins that interact, or are predicted to interact, with a virus or viral protein
Resource: http://phipster.org/

Genes (94):
ABL1 APOBEC3C APP ATM B2M BAG3 BRCA1 CALM1 CD8B CDC23 CDK2 CHERP CSNK2A1 CTNNB1 CUL3 DMD DST EGFR EP300 ESR1 EZR FN1 GRB2 GRIN1 GSK3B
H2AC1 H2AC11 H2AC12 H2AC14 H2AC18 H2AC20 H2AC21 H2AC25 H2AC4 H2AC6 H2AC7 H2AJ H2AX H2AZ1 H2AZ2 H4C1 HSPA4 HSPA5 HSPA8 IFIT1B ITGA4 ITGB3 KALRN MACF1 MPZL3
MSN NPHP3 NPM1 PEX5 PIK3R1 PIK3R3 PILRB PLS3 PRPF6 PSMD1 PXN RAD23B RPS6KL1 SCN2B SCN3B SFN SGTA SIN3A SMAD3 SPTA1 SPTBN5 SRC STAT1 STAT3 SUMO2
TAP2 TERF1 TERF2 UBC UBD ULK3 VARS1 VCAM1 VEGFB VPREB3 VPS4A VSTM2B VSTM4 YWHAB YWHAE YWHAG YWHAH YWHAQ YWHAZ

Gene list: Measles morbillivirus phosphoprotein (gene: P/V/C)
